Compound: PD134502
Species: Homo sapiens
Database: Probes & Drugs

Targets (6):
- ABL1 (ABL proto-oncogene 1, non-receptor tyrosine kinase): biochemical pActivity 7.37
- AURKA (aurora kinase A): biochemical pActivity 7.7
- CCNB1 (cyclin B1): biochemical pActivity 6.62
- CDK1 (cyclin dependent kinase 1): biochemical pActivity 6.62
- JAK2 (Janus kinase 2): biochemical pActivity 6.24
- SRC (SRC proto-oncogene, non-receptor tyrosine kinase): biochemical pActivity 9.21
